GO term: circadian sleep/wake cycle
Species: Homo sapiens
Database: Gene Ontology annotations
Description: The cycle from wakefulness through an orderly succession of sleep states and stages that occurs on an approximately 24 hour rhythm.
Identifier: GO:0042745
Parent terms: is a circadian behavior
Child terms with annotated genes: circadian sleep/wake cycle process (2)
Aspect: biological process
Evidence codes: IEA electronic annotation

Genes annotated directly (1):
- BLOC1S6 (biogenesis of lysosomal organelles complex 1 subunit 6): involved in, IEA

Further genes annotated to more specific terms (2):
HCRTR2 PLN
